# sulfuric ester hydrolase activity (GO:0008484)

Organism: Homo sapiens
Source: miEAA, GO Annotations indirect mature

microRNAs (133):
- hsa-miR-6780b-5p
- hsa-miR-6499-3p
- hsa-miR-3652
- hsa-miR-4649-3p
- hsa-miR-4252
- hsa-miR-3612
- hsa-miR-181c-5p
- hsa-miR-539-5p
- hsa-miR-3925-5p
- hsa-miR-3664-3p
- hsa-miR-455-3p
- hsa-miR-301b-3p
- hsa-miR-450a-2-3p
- hsa-miR-6763-5p
- hsa-miR-4282
- hsa-miR-6132
- hsa-miR-130b-3p
- hsa-miR-4756-5p
- hsa-miR-4466
- hsa-miR-548az-5p
- hsa-miR-675-5p
- hsa-miR-6893-5p
- hsa-miR-3150a-3p
- hsa-miR-4739
- hsa-miR-2110
- hsa-miR-3651
- hsa-miR-4311
- hsa-miR-103a-3p
- hsa-miR-658
- hsa-miR-519b-3p
- hsa-miR-106b-5p
- hsa-miR-512-5p
- hsa-miR-6083
- hsa-miR-7160-5p
- hsa-miR-4725-3p
- hsa-miR-4433a-3p
- hsa-miR-1264
- hsa-miR-6134
- hsa-miR-940
- hsa-miR-4271
- hsa-miR-1827
- hsa-miR-130a-3p
- hsa-miR-3200-5p
- hsa-miR-3976
- hsa-miR-181d-5p
- hsa-miR-4760-3p
- hsa-miR-526b-3p
- hsa-miR-340-3p
- hsa-miR-3929
- hsa-miR-4638-5p
- hsa-miR-4537
- hsa-miR-454-3p
- hsa-miR-20a-5p
- hsa-miR-1307-3p
- hsa-miR-650
- hsa-miR-519d-3p
- hsa-miR-6851-5p
- hsa-miR-130a-5p
- hsa-miR-6892-3p
- hsa-miR-335-5p
- hsa-miR-4722-5p
- hsa-miR-510-5p
- hsa-miR-93-5p
- hsa-miR-3147
- hsa-miR-3162-5p
- hsa-miR-6733-5p
- hsa-miR-6511b-5p
- hsa-miR-4425
- hsa-miR-3135b
- hsa-miR-23c
- hsa-miR-6884-5p
- hsa-miR-4430
- hsa-miR-181b-5p
- hsa-miR-7848-3p
- hsa-miR-3153
- hsa-miR-4292
- hsa-miR-3123
- hsa-miR-520d-5p
- hsa-miR-6722-3p
- hsa-miR-20b-5p
- hsa-miR-6791-5p
- hsa-miR-6808-5p
- hsa-miR-548t-5p
- hsa-miR-495-5p
- hsa-miR-665
- hsa-miR-524-5p
- hsa-miR-4662a-5p
- hsa-miR-519a-3p
- hsa-miR-6771-3p
- hsa-miR-25-5p
- hsa-miR-4295
- hsa-miR-664a-3p
- hsa-miR-3666
- hsa-miR-148b-3p
- hsa-miR-485-5p
- hsa-miR-1321
- hsa-miR-6827-3p
- hsa-miR-301a-3p
- hsa-miR-4519
- hsa-miR-4478
- hsa-miR-4705
- hsa-miR-3918
- hsa-miR-107
- hsa-miR-181a-5p
- hsa-miR-4768-3p
- hsa-miR-6516-5p
- hsa-miR-4308
- hsa-miR-4695-5p
- hsa-miR-3190-3p
- hsa-miR-624-5p
- hsa-miR-122-5p
- hsa-miR-519c-3p
- hsa-miR-6857-5p
- hsa-miR-6760-5p
- hsa-miR-106a-5p
- hsa-miR-3689d
- hsa-miR-3944-5p
- hsa-miR-484
- hsa-miR-17-5p
- hsa-miR-504-3p
- hsa-miR-6895-5p
- hsa-miR-5690
- hsa-miR-6739-5p
- hsa-miR-23a-3p
- hsa-miR-6810-5p
- hsa-miR-6811-5p
- hsa-miR-106a-3p
- hsa-miR-545-5p
- hsa-miR-5189-3p
- hsa-miR-1909-3p
- hsa-miR-6840-3p
- hsa-miR-6836-5p
- hsa-miR-23b-3p
